GO term: spermatid nucleus differentiation
Species: Gallus gallus
Database: Gene Ontology annotations
Description: The specialization of the spermatid nucleus during the development of a spermatid into a mature male gamete competent for fertilization.
Identifier: GO:0007289
Synonyms: spermatid nuclear differentiation
Parent terms: is a nucleus organization; part of spermatid development
Child terms with annotated genes: sperm DNA condensation (4)
Aspect: biological process
Evidence codes: IBA biological aspect of ancestor

Genes annotated directly (2):
- AGFG1 (ArfGAP with FG repeats 1): involved in, IBA
- PYGO1 (pygopus family PHD finger 1): involved in, IBA

Further genes annotated to more specific terms (4):
PIWIL1, CHD5, RNF8, P15340
